positive regulation of DNA replication
Xenopus laevis, Gene Ontology annotations

Any process that activates or increases the frequency, rate or extent of DNA replication.

Identifier: GO:0045740
Synonyms: up regulation of DNA replication; up-regulation of DNA replication; upregulation of DNA replication
Parent terms: is a regulation of DNA replication; is a positive regulation of DNA metabolic process
Regulates: positively regulates DNA replication
Child terms with annotated genes: positive regulation of DNA-templated DNA replication (2)
Aspect: biological process
Evidence codes: IEA electronic annotation; ISS sequence or structural similarity

Genes annotated directly (4):
- dhx9.L (DEAH-box helicase 9 L homeolog): acts upstream of or within, ISS
- dna2.S (DNA replication helicase/nuclease 2 S homeolog): acts upstream of or within, ISS
- ereg.L (epiregulin L homeolog): acts upstream of or within, IEA
- ereg.S (epiregulin S homeolog): acts upstream of or within, IEA

Further genes annotated to more specific terms (2):
ssbp1.L ssbp1.S
